inorganic anion transport
Homo sapiens, Harmonizome dataset GO Biological Process Annotations 2015

The directed movement of inorganic anions into, out of or within a cell, or between cells, by means of some agent such as a transporter or pore. Inorganic anions are atoms or small molecules with a negative charge which do not contain carbon in covalent linkage. (Gene Ontology, GO_0015698)

Link: http://amigo.geneontology.org/amigo/term/GO:0015698
Set type: biological process

Genes (174):
TAF7, CLIC5, SLC26A3, SLC5A7, GLRB, SLC17A3, CLCA4, GABRE, GABRG1, SLC22A1, ANO6, GABRB3, ADA, OAZ3, GABRB1, P2RY6, SLC22A2, SLC44A1, RHBG, SLC12A6, PSEN1, EDN1, PRKN, SLC12A5, ANO4,
SLC26A5, IP6K2, SLC26A7, GABRR1, SNAP23, CLIC2, PCYOX1, CLCN1, NMUR1, WNK4, SLC12A7, P2RY4, SLC22A16, DRD1, NMUR2, GLRA1, SLC26A8, SLC20A2, ACACA, SLC12A2, CLIC6, SLC1A4, ANO5, GET3, GABRA6,
PDZK1, APOL1, GABRA5, CLCA1, SLC4A1, SLC4A10, GABRQ, SLC34A2, SLC26A2, BEST3, SLC17A1, SLC20A1, P2RX1, SLC12A3, RHD, CLNS1A, RHCG, SLC12A9, AZIN2, SLC4A3, SLC5A5, GABRR3, BEST4, ANO2, TTYH2,
SLC26A1, ADCYAP1, CPT1A, ADORA3, SLC18A2, SLC4A2, PARK7, BEST1, ANO10, YWHAZ, ACACB, SLC61A1, BEST2, SLC13A1, ANO8, FCER1A, GABRG2, CLCNKA, CLCN5, SLC26A6, FXYD1, RHCE, SLC12A1, CLIC3, SLC13A4,
XBP1, TTYH3, SLC44A2, SLC26A10P, SLC17A2, GABRA1, ENPP3, GABRB2, CPT1B, SLC25A20, CLCN3, GABRD, LYN, CLCN4, PRKAA2, SLC11A1, AQP6, ENPP1, CLCNKB, CLIC1, GLRA3, GLRA2, SLC26A11, CLCC1, GABRA2,
GABRA3, PRKAB2, EDNRA, RACGAP1, SLC25A3, SNCA, ANO7, SLC22A4, GABRP, SLC26A4, TG, CLIC4, SLC22A3, BTK, RHAG, BSND, SLC26A9, SLC6A4, SLC44A4, ANO9, ANKH, SLC34A1, SYK, FCER1G, SLC17A7,
PRKAG2, SLC12A4, CLCN6, GLRA4, TTYH1, SLC22A5, FXYD3, ANO1, GABRG3, SLC6A3, SLC34A3, SLC17A4, CLCN7, CFTR, AQP1, ADAMTS8, GABRA4, CPT2, SLC18A3, CLCN2, CHRM5, GABRR2, TSPO, CLCA2
